# damaged DNA binding

Organism: Candida albicans SC5314
Source: Gene Ontology annotations
Aspect: molecular function
Evidence codes: IBA biological aspect of ancestor; IEA electronic annotation

Binding to damaged DNA.

Genes annotated directly (2):
- CAALFM_CR10000CA (uncharacterized protein): enables, IEA; IBA
- RAD10 (Rad10p): enables, IEA; IBA

Genes annotated directly: enables, IEA (7):
REV1, CAALFM_C400030CA, CAALFM_C403680CA, OGG1, FPG1, YKU80, RAD32

Genes annotated directly: enables, IBA (7):
RFA1, SMC6, PSO2, RAD1, CAALFM_C102390WA, RAD14, RAD3

Further genes annotated to more specific terms (4):
CAALFM_C103270WA, CAALFM_C208420WA, CAALFM_CR03440WA, CAALFM_CR03590CA

Identifier: GO:0003684
Parent terms: is a DNA binding
Child terms with annotated genes: alkylated DNA binding (2); DNA-(abasic site) binding (1); single-strand break-containing DNA binding (2)
